# PECAPJ15

Organism: Homo sapiens
Source: Harmonizome dataset DepMap CRISPR Gene Dependency
Set type: cell line
Association: gene-cell line associations by sensitivity of cell line to gene knockdown
Measurement: relative cell proliferation

cell line derived from upper_aerodigestive_tract (Cancer Cell Line Encyclopedia)

Genes (367):
ECM2 CCDC183 ERI1 LCN12 ABCA2 MRGPRF FBXW5 IDNK CLIC3 H2BW2 INPP5E GAL CPT1A MRGPRD PHF2 CARD19 IGHMBP2 UAP1L1 HERC4 GNG11 S1PR3 TPCN2 OSBPL2 CATSPERH ATG2A
DIPK1B RPS6KB2 NPDC1 FBP2 TMEM141 TFCP2 EGFL7 OR2J3 TESMIN ACY3 MAJIN NRXN2 NINJ1 SLC28A3 YIF1A TFG OSR2 ZNF169 MAN1B1 FGF19 GADD45G ZNF510 SLTM FGF4 GOLM1
AUH ENTPD2 OLFM1 CARNS1 SNX15 MYEOV LCN9 SLC22A12 PACS1 DPP7 CDH3 SAPCD2 DPH7 CFHR2 CNIH2 GPHA2 LRFN4 NXNL2 CTNND1 CST6 OR52N2 OR5M3 LCN6 PSRC1 CORO1B
LIPI EDF1 PSMD10 SLC35A1 PRMT9 ZNF141 SULT1C3 MAMDC4 SNX32 KLHL31 FAM89B ZCCHC14 DAPK1 ZMYND19 CATSPER1 AJM1 PAXX CDK2AP2 LCN8 QSOX2 MAP4K2 ZKSCAN1 FAM120A SYT6 PTPRCAP
MTX2 WIPI2 MYBPC3 GAL3ST3 ZDHHC24 ART3 CKAP2L CTSV OR4N5 TM7SF2 PHPT1 EPGN AMELX HSPA13 OXR1 LRBA ABCA4 SPTBN2 GPSM2 RAB35 OR5H14 C8G EGLN2 MYO1B ZNF706
CFC1 ZDHHC5 OR2A25 LCN15 CDH9 TBX10 POLD4 PHF21B OR2T8 PNMA6A SEMA4D CABP2 PPFIA1 TIGD3 TMEM134 KCNK7 RNF224 MARCHF1 GRK2 CABP4 MAP3K11 CA1 PIERCE1 GPR152 AOPEP
AGPAT2 AMIGO1 GPR176 ENTR1 ZNF322 ABCB1 ABRAXAS1 CDC42BPG CD248 HABP4 ATP6V0E1 LRP4 AGTPBP1 PTPRF UBE3D CTTN TSHB KHDRBS1 OR2M7 TCIRG1 CDC14B LAMC2 FBP1 LTBP3 WASHC5
TMEM165 DBH UBB MYMK SPEM1 PTGDS TOR4A PYGM OR2T35 METTL9 HTT FBXO47 ADHFE1 SARDH FRMD5 CTSL SOCS3 OR5L2 SMARCAD1 SLC71A2 TMEM151A PTPDC1 ZNRD2 CYB5D1 DLGAP5
RALBP1 SLC38A10 PMVK FZD3 KIF22 OR2T29 TECPR1 GKAP1 NPAS4 TOMM70 XPO4 RASGRP2 DPP3 GSTA2 MYO7B FAM161A TRIP4 NUDT8 ANXA8L1 TECR SOX15 CIMIP2A APBB2 EHBP1L1 ROR2
FADD CNOT11 ZNF782 VPS35L G3BP1 RNF216 NFIL3 GLT6D1 RXRA ARSL STYXL1 TRIP13 ITGA3 FRG1 KHDC3L POMT1 MAPK15 UGCG SLC35A3 ARID4B SLC22A11 VPS29 CCDC51 TMEM210 NRARP
DCAF8L2 SCAPER TIMM17A CCDC87 KCNE2 PLA2G4E TENT5A H2BC14 PIGH PITPNM1 TBC1D10C AZIN1 ATP6V1C2 SLC22A7 CFAP58 SLC6A9 RBMS1 C11orf86 GOLGA8M PMS1 H3C4 EHMT1 DIAPH3 ACOX1 H2BC18
IFITM2 TNFSF12 AMBRA1 ZNF544 CKS2 ZNF789 ARL1 CAPN1 MIDN LGSN RCE1 BBS1 B4GALT5 GSG1 CGB7 CYB5R4 CDC42EP2 SPACDR CYB5B CYFIP1 FGL2 CCS OR2T5 XCL2 PCNX3
TRIR CBLL1 CDHR4 PPP6R3 CAMSAP1 SHC3 LCMT1 TLE1 RPRD2 OR8I2 CWF19L1 ZWILCH FAM234B CTTNBP2NL DCAF17 ZC3HC1 DCPS RABL6 KRT33A MICAL2 PGAP1 RASA4B PRMT7 PPP2R2A KNTC1
QNG1 ERBB2 PPP2R5B TRIM69 ARHGAP1 GSTP1 AP3M2 OR2B6 NACC2 TERB2 ZNF239 SLC25A45 IBTK SLC22A25 GOLGA6D KCTD3 NTNG2 METTL23 CD151 HPR AMBN ZGPAT GAS1 NOXA1 TAS2R50
MGA GTSE1 ERLIN2 WASHC4 KRTAP4-3 MAOB MOGAT3 WWTR1 IGSF3 DOK1 METTL5 H3C11 IREB2 ZC3H10 DNAJC28 OR5AS1 KLC2

Link: https://depmap.org/portal/cell_line/ACH-000619
